Organism: Homo sapiens
Source: Harmonizome dataset TISSUES Text-mining Tissue Protein Expression Evidence Scores
Set type: tissue
Association: protein-tissue associations from automated text-mining of biomedical literature
Measurement: association by text-mining

Genes (245):
BOLL, RPL27, IAH1, NARS2, WFDC13, PSD4, GUSB, ABT1, AXIN2, IDI2, VPS36, SF3B2, KIN, NAA15, PIKFYVE, CLPTM1, RAD52, TRPC4AP, PSD3, SFTPC, AKR1B1, PPME1, SIGLEC10, NPDC1, RHOV,
YME1L1, BCAS2, OMA1, ZKSCAN7, ARHGAP21, RPS15A, H3C7, H3C12, H3C8, H3C4, H3C11, PAX7, H3C2, RPL10, SAFB, H3C6, RPL34, FGF10, ELF2, H3C3, H3C10, H3C1, SLC10A3, MYB, MED25,
TPD52L1, SACK1H, KREMEN1, DNAJC22, IDI1, RPS16, NCK2, LOX, CDC34, AMBN, PLAGL2, SCGB1A1, MT-ATP8, H4C5, H4C3, H4C2, H4C4, H4C12, H4C9, H4C6, H4C8, H4C15, H4C1, H4C11, H4C14,
H4C13, H4C16, DCXR, DSG1, IREB2, ALDH18A1, YJU2B, GLE1, PCK2, LAX1, PCK1, TECR, NLN, RBBP9, PNLIP, GLA, MUC5B, NUP214, PDPN, HMGCS1, HOXB5, NPW, ZC3H12D, HMGCS2, SYCP3,
NOTCH2NLA, AATF, SQLE, NOTCH2, ZNF501, ZNF763, ZNF629, ZNF569, NR1D1, SHH, ZNF44, DSPP, KHDRBS3, ATP5PO, BARD1, ZNF436, BCL6B, PRP4K, MAT2A, CLIP1, TLK1, ETFA, ACO1, NPEPPS, TEK,
PAF1, STK4, RAD51, CDKN2A, TYR, MAP4K5, JUN, PRKD3, GLUL, CCNA1, PLK4, PCSK2, H2AC20, H2AC19, H2AC18, SOD2, ODC1, FGF1, CNN1, MGAM, MAT1A, GGH, ADH1A, FDFT1, PPA1,
CTSC, BUB1B, CALD1, H2AC14, H2AC7, H2AC12, H2AJ, MACROH2A2, NME3, NME4, H2AC17, H2AB1, H2AZ2, H2AB2, H2AC11, H2AC4, H2AC8, NKX2-1, HGS, DAND5, DDX19B, GADD45B, KLK15, MACROH2A1, PAOX,
ARF6, NMT1, MARK2, FDPS, RHAG, SPRY1, FGF7, PHF1, NOTCH1, RNASE3, HTN3, PCNA, PSMC3, PTMS, CHRM2, BBOX1, PRODH, IL17A, NFIC, RNASEH2A, NFIX, ACO2, SOCS3, HMX1, AHR,
MNX1, CISH, CAT, CHRFAM7A, FGD1, AIF1, EPHB4, MX1, CLDN3, FGFR2, DYRK1A, KAT2B, RAP2B, RAB1B, SAR1A, MATK, ARF3, GLO1, AQP5, F9, HMGA1, BMP4, GJB1, TXN, TFAP2A,
EFNB2, CYP2C8, PFN4, ACLY, RAC2, MMUT, TPI1, CFH, STAT3, HNMT, TPM3, NOTCH3, PFN2, NME2, PFN1, GLP1R, P4HB, CTSA, BCL2, DKK1

Set: plant bud
A small lateral or terminal protuberance on the stem of a plant that may develop into a flower, leaf, or shoot. (BRENDA Tissue and Enzyme Source Ontology, BTO_0000158)
